Elevated expression in Glomeruli (cell type (protein)) (part 1 of 2)
Homo sapiens, Human Protein Atlas

Genes (616):
- ABHD14A: (cell type enhanced, 495921.7 Intensity)
- ABRACL (ABRA C-terminal like): (cell type enhanced, 3987942.6 Intensity)
- ACAD11: (group enriched, 44019698.9 Intensity)
- ACMSD: (group enriched, 2655024.5 Intensity)
- ACO1: (cell type enhanced, 459273684.3 Intensity)
- ACP5 (acid phosphatase 5, tartrate resistant): (group enriched, 874630.6 Intensity)
- ACSM2B: (group enriched, 417507533.6 Intensity)
- ACSS3: (group enriched, 27915098.6 Intensity)
- ACTN4: (group enriched, 6217259528.4 Intensity)
- ACY1 (aminoacylase 1): (cell type enhanced, 969885660.1 Intensity)
- ACY3: (group enriched, 40602210.5 Intensity)
- ADAMDEC1: (cell type enriched, 9669.5 Intensity)
- ADAMTS1: (cell type enriched, 949941.0 Intensity)
- ADAMTS9: (cell type enriched, 5407.8 Intensity)
- ADAMTSL4: (cell type enhanced, 722337.0 Intensity)
- ADGRF5: (cell type enhanced, 140346.1 Intensity)
- ADGRL4: (group enriched, 131125.8 Intensity)
- ADIRF: (group enriched, 21057148.0 Intensity)
- AFAP1L2: (group enriched, 10405873.2 Intensity)
- AGMAT: (cell type enhanced, 135657502.9 Intensity)
- AGPAT3: (group enriched, 24459567.8 Intensity)
- AGRN (agrin): (cell type enriched, 590551782.3 Intensity)
- AGTR1: (cell type enriched, 13943.2 Intensity)
- AGXT2: (group enriched, 112736377.6 Intensity)
- AIF1: (cell type enhanced, 40306027.8 Intensity)
- AIF1L: (cell type enhanced, 23339146.1 Intensity)
- AIG1: (group enriched, 440618.2 Intensity)
- AKR1A1: (group enriched, 825594779.3 Intensity)
- AKR1C3: (group enriched, 77698740.5 Intensity)
- AKR7A3: (group enriched, 178305570.2 Intensity)
- ALAD: (cell type enhanced, 183741833.3 Intensity)
- ALDH1A2: (group enriched, 25018867.1 Intensity)
- ALDH1L1: (group enriched, 283678929.3 Intensity)
- ALDOB: (group enriched, 1960289744.2 Intensity)
- ALS2CL: (cell type enhanced, 7984766.7 Intensity)
- AMDHD2 (amidohydrolase domain containing 2): (cell type enhanced, 9877395.6 Intensity)
- AMN: (group enriched, 25432383.9 Intensity)
- AMOT (angiomotin): (group enriched, 88951.0 Intensity)
- ANG: (group enriched, 9301799.2 Intensity)
- ANGPTL3: (group enriched, 3995544.7 Intensity)
- ANGPTL6: (group enriched, 4206706.9 Intensity)
- ANGPTL8: (cell type enhanced, 495212.8 Intensity)
- ANPEP: (group enriched, 529271361.5 Intensity)
- AOC1 (amine oxidase copper containing 1): (group enriched, 39135243.7 Intensity)
- APBB2: (group enriched, 1848513.9 Intensity)
- APLNR: (cell type enriched, 166306.6 Intensity)
- APOA4: (cell type enhanced, 358210085.8 Intensity)
- APOA5: (group enriched, 1105803.1 Intensity)
- APOF: (group enriched, 59427.3 Intensity)
- ARHGAP23: (group enriched, 17739708.2 Intensity)
- ARHGAP28 (Rho GTPase activating protein 28): (cell type enriched, 2190447.1 Intensity)
- ARHGAP29 (Rho GTPase activating protein 29): (cell type enhanced, 605719.4 Intensity)
- ARHGEF12: (cell type enhanced, 57770285.6 Intensity)
- ARHGEF15: (group enriched, 811302.6 Intensity)
- ARHGEF17: (cell type enhanced, 7190048.0 Intensity)
- ARHGEF26: (cell type enhanced, 748938.1 Intensity)
- ARHGEF37: (cell type enhanced, 12300557.8 Intensity)
- ARMH4: (cell type enriched, 219578.8 Intensity)
- ARSI: (cell type enriched, 116675.3 Intensity)
- ASPA: (cell type enhanced, 16924777.7 Intensity)
- ASPDH: (group enriched, 74456452.2 Intensity)
- ASS1: (group enriched, 1971649083.8 Intensity)
- ATP11C: (group enriched, 2636984.0 Intensity)
- ATP13A3: (cell type enhanced, 723255.9 Intensity)
- AXIN1: (group enriched, 5093.6 Intensity)
- BAG4 (BAG cochaperone 4): (cell type enhanced, 1619009.4 Intensity)
- BAIAP2L2: (group enriched, 1254563.0 Intensity)
- BBOX1: (group enriched, 175418422.3 Intensity)
- BBS9: (cell type enhanced, 2395156.6 Intensity)
- BCAM: (cell type enhanced, 97300892.8 Intensity)
- BDH2: (group enriched, 228521973.8 Intensity)
- BHMT: (group enriched, 1549031330.4 Intensity)
- BHMT2: (group enriched, 82669495.2 Intensity)
- BKGD: (group enriched, 330346597.8 Intensity)
- BLOC1S4: (cell type enhanced, 733529.9 Intensity)
- C10orf53: (group enriched, 1132238.0 Intensity)
- C1orf226: (cell type enhanced, 2165835.8 Intensity)
- C8orf58: (cell type enriched, 61523.9 Intensity)
- CALB1: (group enriched, 106042131.6 Intensity)
- CALML4: (group enriched, 3038512.6 Intensity)
- CARMIL2: (cell type enhanced, 7396457.1 Intensity)
- CASKIN2: (cell type enhanced, 7853664.1 Intensity)
- CBX4: (cell type enhanced, 1728869.5 Intensity)
- CCDC61: (group enriched, 2001155.8 Intensity)
- CCDC62: (cell type enriched, 25254.5 Intensity)
- CCDC85C: (group enriched, 1237077.2 Intensity)
- CCL14: (group enriched, 4765922.3 Intensity)
- CCL16: (group enriched, 194116.7 Intensity)
- CCM2L: (group enriched, 3999719.3 Intensity)
- CD2AP: (cell type enhanced, 59064881.2 Intensity)
- CD34: (cell type enhanced, 10260525.2 Intensity)
- CDADC1: (cell type enriched, 195941.4 Intensity)
- CDC14A: (group enriched, 787221.6 Intensity)
- CDC42EP1: (cell type enhanced, 2868051.2 Intensity)
- CDC42EP3 (CDC42 effector protein 3): (cell type enriched, 20231.4 Intensity)
- CDH5: (group enriched, 5298902.2 Intensity)
- CDH6: (cell type enhanced, 5511621.2 Intensity)
- CDHR2: (group enriched, 10613950.9 Intensity)
- CDKN1B: (cell type enhanced, 978743.4 Intensity)
- CDKN1C: (group enriched, 2263257.9 Intensity)
- CERK (ceramide kinase): (cell type enhanced, 73961.9 Intensity)
- CES2: (group enriched, 59918617.7 Intensity)
- CFD: (group enriched, 36067591.6 Intensity)
- CFHR5: (cell type enriched, 3719400.0 Intensity)
- CGNL1 (cingulin like 1): (cell type enhanced, 74315988.1 Intensity)
- CHAD: (cell type enhanced, 3639043.2 Intensity)
- CHD9: (group enriched, 1655649.7 Intensity)
- CHDH: (group enriched, 109930872.2 Intensity)
- CHGA: (cell type enhanced, 8468614.0 Intensity)
- CHST13: (cell type enhanced, 1330720.8 Intensity)
- CINP: (cell type enhanced, 2156807.7 Intensity)
- CLCN5 (Cl-/H+ antiporter 5): (group enriched, 1457769.7 Intensity)
- CLDN5: (cell type enhanced, 2530234.2 Intensity)
- CLIC4: (cell type enhanced, 163104083.4 Intensity)
- CLIC5: (group enriched, 125990524.5 Intensity)
- CLRN3: (group enriched, 1431824.1 Intensity)
- CLTRN: (group enriched, 618865.6 Intensity)
- CMBL: (group enriched, 580653731.1 Intensity)
- CNDP2: (cell type enhanced, 915661738.1 Intensity)
- COL20A1: (cell type enriched, 18242.8 Intensity)
- COL4A3: (cell type enriched, 71465188.5 Intensity)
- COL4A4: (cell type enriched, 70400566.5 Intensity)
- COL4A5: (group enriched, 53189299.4 Intensity)
- COLEC10: (group enriched, 470054.2 Intensity)
- CORO2B: (group enriched, 36131740.1 Intensity)
- COTL1: (group enriched, 237995466.4 Intensity)
- CPAMD8: (cell type enhanced, 149322.0 Intensity)
- CPN2 (carboxypeptidase N subunit 2): (cell type enhanced, 4680189.0 Intensity)
- CPNE6: (group enriched, 14936392.8 Intensity)
- CPNE8: (cell type enriched, 7453791.2 Intensity)
- CR1: (cell type enhanced, 140381223.7 Intensity)
- CR2: (group enriched, 1827065.6 Intensity)
- CRB2 (crumbs cell polarity complex component 2): (cell type enriched, 17908324.7 Intensity)
- CRHBP: (group enriched, 792114.5 Intensity)
- CRIM1: (cell type enriched, 58303.8 Intensity)
- CRPPA: (cell type enhanced, 3015713.0 Intensity)
- CRYBB3: (group enriched, 844488.1 Intensity)
- CRYL1: (cell type enhanced, 363889976.1 Intensity)
- CSDC2: (cell type enhanced, 1021764.0 Intensity)
- CTDSPL: (cell type enhanced, 391146.7 Intensity)
- CTSL: (group enriched, 1202555.4 Intensity)
- CUBN: (group enriched, 205180439.2 Intensity)
- CXCL14 (C-X-C motif chemokine ligand 14): (group enriched, 11436.5 Intensity)
- DAAM2: (cell type enhanced, 5592482.8 Intensity)
- DAB2: (group enriched, 81611712.4 Intensity)
- DACH1: (group enriched, 562980.5 Intensity)
- DAO: (group enriched, 26507405.7 Intensity)
- DCDC1: (cell type enhanced, 740455.1 Intensity)
- DCTD: (cell type enhanced, 4250887.4 Intensity)
- DDC (dopa decarboxylase): (group enriched, 247774790.0 Intensity)
- DDN: (cell type enriched, 92123600.9 Intensity)
- DELE1: (cell type enriched, 91136.5 Intensity)
- DNAJC12: (cell type enhanced, 1808569.9 Intensity)
- DOCK2: (group enriched, 20905144.4 Intensity)
- DOCK5: (cell type enhanced, 10722202.4 Intensity)
- DPEP1: (group enriched, 387841014.4 Intensity)
- DPP4 (dipeptidyl peptidase 4): (group enriched, 299591594.8 Intensity)
- DPYS: (group enriched, 171503651.6 Intensity)
- DSC3: (group enriched, 256480837.8 Intensity)
- DVL2: (cell type enhanced, 178876.9 Intensity)
- EDEM3: (group enriched, 10573056.6 Intensity)
- EHD3: (cell type enhanced, 194862956.2 Intensity)
- EHHADH (enoyl-CoA hydratase and 3-hydroxyacyl CoA dehydrogenase): (group enriched, 300377036.9 Intensity)
- EIF4EBP2: (group enriched, 149177.1 Intensity)
- EMCN: (cell type enriched, 131514.9 Intensity)
- EML1: (cell type enhanced, 29447965.8 Intensity)
- ENG (endoglin): (cell type enhanced, 10273939.7 Intensity)
- ENOSF1: (group enriched, 11344760.1 Intensity)
- ENPEP: (group enriched, 336141883.7 Intensity)
- ENPP3: (group enriched, 1734976.9 Intensity)
- ENTPD5: (group enriched, 25304672.5 Intensity)
- EOGT: (cell type enhanced, 5570525.4 Intensity)
- EPB41L5: (cell type enhanced, 15208301.2 Intensity)
- EPHA2: (cell type enhanced, 68.8 Intensity)
- EPHA3: (cell type enriched, 26428.3 Intensity)
- ERF: (cell type enhanced, 2630338.9 Intensity)
- ETV2: (cell type enriched, 39176.5 Intensity)
- EVA1B: (cell type enriched, 6189084.9 Intensity)
- EVC: (group enriched, 4760910.3 Intensity)
- EZR: (cell type enhanced, 1305836114.3 Intensity)
- F13B: (cell type enhanced, 143751.6 Intensity)
- F3: (group enriched, 5602852.5 Intensity)
- F7 (coagulation factor VII): (cell type enhanced, 7573368.5 Intensity)
- F9: (cell type enhanced, 70610799.9 Intensity)
- FAH: (group enriched, 90923107.2 Intensity)
- FAM117B: (group enriched, 4557139.2 Intensity)
- FAM151A: (group enriched, 19538484.4 Intensity)
- FAM234A: (cell type enhanced, 2899245.7 Intensity)
- FAM89A: (cell type enhanced, 105613.2 Intensity)
- FBN3: (cell type enhanced, 4763967.9 Intensity)
- FBP1: (group enriched, 416199472.8 Intensity)
- FBP2: (group enriched, 171040796.1 Intensity)
- FER: (cell type enhanced, 353031.0 Intensity)
- FERMT2: (cell type enhanced, 231983704.3 Intensity)
- FGD5: (cell type enhanced, 1431793.6 Intensity)
- FGF1: (cell type enhanced, 10217872.6 Intensity)
- FLT1: (cell type enriched, 17418439.6 Intensity)
- FMN2: (group enriched, 8350428.0 Intensity)
- FMNL3: (cell type enhanced, 17904751.6 Intensity)
- FNBP1L: (cell type enhanced, 90907463.1 Intensity)
- FOLH1: (cell type enhanced, 7486228.4 Intensity)
- FOXC1: (group enriched, 650974.1 Intensity)
- FOXD2 (forkhead box D2): (cell type enriched, 7738849.0 Intensity)
- FRMD3: (cell type enhanced, 1785806.4 Intensity)
- FRS2: (cell type enhanced, 31467.0 Intensity)
- G6PC1: (group enriched, 135854.5 Intensity)
- GALE: (cell type enhanced, 14881852.3 Intensity)
- GALK2: (cell type enhanced, 5777791.7 Intensity)
- GALM: (group enriched, 119270974.5 Intensity)
- GAREM1: (group enriched, 525001.3 Intensity)
- GAS2: (cell type enhanced, 7640843.1 Intensity)
- GATM: (group enriched, 1135983054.1 Intensity)
- GCH1 (GTP cyclohydrolase 1): (cell type enhanced, 120059.7 Intensity)
- GDA: (cell type enhanced, 140999286.6 Intensity)
- GGACT: (group enriched, 50355912.3 Intensity)
- GGNBP2: (cell type enriched, 38820.1 Intensity)
- GIPC2: (cell type enhanced, 18996488.6 Intensity)
- GJA5: (group enriched, 2045043.9 Intensity)
- GK: (group enriched, 125247855.7 Intensity)
- GK2 (glycerol kinase 2): (group enriched, 2565196.8 Intensity)
- GKN1: (group enriched, 91696.1 Intensity)
- GLB1L: (group enriched, 111712.3 Intensity)
- GLOD5: (group enriched, 1535933.2 Intensity)
- GLUD2: (cell type enhanced, 7946893.9 Intensity)
- GMPR2: (cell type enhanced, 18648774.8 Intensity)
- GNPDA1: (cell type enhanced, 93547194.6 Intensity)
- GOLIM4: (cell type enhanced, 15143524.7 Intensity)
- GPAT4 (glycerol-3-phosphate acyltransferase 4): (group enriched, 2817008.5 Intensity)
- GPC6: (cell type enhanced, 1113727.2 Intensity)
- GPD1: (group enriched, 570799898.3 Intensity)
- GPHN: (cell type enhanced, 57942241.9 Intensity)
- GPRC5A: (group enriched, 17303693.2 Intensity)
- GPRC5C: (cell type enhanced, 4193189.4 Intensity)
- GPRIN3: (cell type enhanced, 2063697.6 Intensity)
- GPX3: (group enriched, 106307906.4 Intensity)
- GRTP1: (cell type enhanced, 474391.4 Intensity)
- GSTA1: (group enriched, 1047747289.9 Intensity)
- GSTA2: (group enriched, 328877616.5 Intensity)
- GSTA3: (group enriched, 4133117.3 Intensity)
- GULP1: (group enriched, 3144066.0 Intensity)
- HAAO: (group enriched, 75690713.4 Intensity)
- HBG2: (group enriched, 227728273.6 Intensity)
- HBQ1: (group enriched, 2302045.5 Intensity)
- HDAC6: (group enriched, 26905815.7 Intensity)
- HEG1: (group enriched, 380049.0 Intensity)
- HERPUD2: (group enriched, 9671.3 Intensity)
- HGD: (group enriched, 66388911.8 Intensity)
- HGFAC: (group enriched, 2294255.8 Intensity)
- HJURP: (group enriched, 606937.3 Intensity)
- HNMT: (cell type enhanced, 32035018.5 Intensity)
- HPD: (group enriched, 133895301.3 Intensity)
- HPGD: (group enriched, 32942187.2 Intensity)
- HSD17B14: (group enriched, 3225081.6 Intensity)
- HSPA12B: (group enriched, 31786994.5 Intensity)
- HTR3A: (cell type enriched, 21324.1 Intensity)
- HTRA4 (HtrA serine peptidase 4): (cell type enhanced, 600730.0 Intensity)
- HYCC2 (hyccin PI4KA lipid kinase complex subunit 2): (group enriched, 7510485.5 Intensity)
- HYKK: (cell type enriched, 222278.1 Intensity)
- ICAM1 (intercellular adhesion molecule 1): (cell type enhanced, 40834548.9 Intensity)
- IGFBP4: (group enriched, 923999.1 Intensity)
- IGFBP5: (group enriched, 323481.1 Intensity)
- IGFBP6: (group enriched, 1284087.5 Intensity)
- IGHV2-70: (group enriched, 230005.3 Intensity)
- IGKJ1: (group enriched, 494024.1 Intensity)
- IGLC3: (group enriched, 826644.4 Intensity)
- IGSF11: (group enriched, 751235.4 Intensity)
- IL17RD (interleukin 17 receptor D): (group enriched, 5177.3 Intensity)
- IL21: (cell type enhanced, 2655414.5 Intensity)
- ILDR2: (cell type enriched, 48569864.1 Intensity)
- ILK: (group enriched, 71503160.1 Intensity)
- INF2: (cell type enhanced, 46889360.8 Intensity)
- INHBC: (group enriched, 121991.6 Intensity)
- INHBE: (cell type enhanced, 3382773.9 Intensity)
- IQGAP2 (IQ motif containing GTPase activating protein 2): (cell type enhanced, 569857356.0 Intensity)
- IRGC: (group enriched, 1986031.5 Intensity)
- ITGA1: (cell type enhanced, 90422925.4 Intensity)
- ITGA3: (group enriched, 99777703.4 Intensity)
- ITGA8: (group enriched, 24037876.3 Intensity)
- ITGAV: (cell type enhanced, 72366828.3 Intensity)
- ITGB1: (cell type enhanced, 235673297.3 Intensity)
- ITGB3: (cell type enriched, 57234895.9 Intensity)
- ITGB5 (integrin subunit beta 5): (cell type enhanced, 12090530.0 Intensity)
- ITGB8: (cell type enhanced, 1688097.9 Intensity)
- JMJD8: (cell type enhanced, 1022642.5 Intensity)
- KANK1: (group enriched, 3889857.2 Intensity)
- KANK3: (group enriched, 19040304.5 Intensity)
- KCNJ15: (group enriched, 1602587.9 Intensity)
- KDM8: (cell type enhanced, 788417.5 Intensity)
- KDR: (group enriched, 1342129.4 Intensity)
- KEL: (group enriched, 774093.1 Intensity)
- KHK: (group enriched, 272535073.3 Intensity)
- KIDINS220: (cell type enhanced, 6181266.5 Intensity)
- KIF1C: (cell type enhanced, 3448044.4 Intensity)
- KIRREL1: (cell type enriched, 20910472.1 Intensity)
- KLHL1: (cell type enhanced, 82948.7 Intensity)
- KYAT1 (kynurenine aminotransferase 1): (cell type enhanced, 7824728.3 Intensity)
- KYNU: (group enriched, 21102996.3 Intensity)
- L3HYPDH (trans-L-3-hydroxyproline dehydratase): (group enriched, 4152633.4 Intensity)
- LACTB2: (cell type enhanced, 16595418.3 Intensity)
- LAMA5: (cell type enhanced, 1530558011.9 Intensity)
- LAMB2: (cell type enhanced, 1772114775.4 Intensity)
- LAMC1 (laminin subunit gamma 1): (cell type enhanced, 830289102.8 Intensity)
- LECT2: (group enriched, 761396.7 Intensity)
- LEP: (group enriched, 22535.2 Intensity)
- LGALS8: (cell type enhanced, 11573630.8 Intensity)
- LGR6: (cell type enriched, 5730147.1 Intensity)
- LIFR: (cell type enhanced, 291011.5 Intensity)
- LIMS2: (group enriched, 7141478.8 Intensity)
- LMX1B: (cell type enriched, 286356.0 Intensity)
- LPIN2: (group enriched, 3130944.6 Intensity)
- LPL: (group enriched, 3155886.7 Intensity)
- LRATD2: (group enriched, 3243589.8 Intensity)
- LRP10: (group enriched, 17603.2 Intensity)
